# Commissural lip pit

Organism: Homo sapiens
Source: Human Phenotype Ontology gene annotations

A depression located at an oral commissure.

Genes with this phenotype in their diseases (2):
- SIX1 (SIX homeobox 1): branchiootic syndrome 3 (OMIM:608389)
- RIPK4 (receptor interacting serine/threonine kinase 4): CHAND syndrome (ORPHA:1401, frequent); Curly Hair-Ankyloblepharon-Nail Dysplasia Syndrome (OMIM:214350)

Identifier: HP:0002710
Synonyms: Commissural labial pits; Commissural pit; Lip pits at corners of the mouth; Pits at the corners of the lips
Parent terms: is a Lip pit
